microRNA set: ossification (GO:0001503)
Species: Homo sapiens
Database: miEAA, GO Annotations indirect mature

microRNAs (430):
hsa-miR-138-1-3p, hsa-miR-4670-3p, hsa-miR-576-5p, hsa-miR-3679-5p, hsa-miR-4485-5p, hsa-miR-6739-5p, hsa-miR-4735-5p, hsa-miR-6832-5p, hsa-miR-6821-3p, hsa-miR-4784, hsa-miR-219a-5p, hsa-miR-16-5p, hsa-miR-30c-5p, hsa-miR-302d-3p, hsa-miR-4294, hsa-miR-548x-5p, hsa-miR-4316, hsa-miR-3167, hsa-miR-129-5p, hsa-miR-204-3p, hsa-miR-2467-3p, hsa-miR-8082, hsa-miR-302a-3p, hsa-miR-6785-5p, hsa-miR-3919,
hsa-miR-513b-5p, hsa-miR-4755-3p, hsa-miR-519d-3p, hsa-miR-4675, hsa-miR-4492, hsa-miR-4728-5p, hsa-miR-6124, hsa-miR-4660, hsa-miR-302c-3p, hsa-miR-548s, hsa-miR-4684-5p, hsa-miR-195-5p, hsa-miR-2115-3p, hsa-miR-7850-5p, hsa-miR-4537, hsa-miR-302f, hsa-miR-3934-5p, hsa-let-7c-5p, hsa-miR-6512-3p, hsa-miR-646, hsa-miR-4741, hsa-miR-6089, hsa-miR-484, hsa-miR-133a-5p, hsa-miR-6088,
hsa-miR-433-3p, hsa-miR-450a-1-3p, hsa-miR-548g-5p, hsa-miR-6514-5p, hsa-miR-424-5p, hsa-miR-3622b-5p, hsa-miR-15a-3p, hsa-miR-373-3p, hsa-miR-190a-3p, hsa-let-7a-5p, hsa-miR-6859-3p, hsa-miR-124-3p, hsa-miR-466, hsa-miR-6776-5p, hsa-miR-4646-5p, hsa-miR-1293, hsa-miR-6730-5p, hsa-miR-155-5p, hsa-miR-373-5p, hsa-miR-4284, hsa-miR-4668-3p, hsa-miR-381-3p, hsa-miR-5004-3p, hsa-miR-98-3p, hsa-miR-6888-3p,
hsa-let-7b-5p, hsa-miR-6130, hsa-miR-29c-3p, hsa-miR-6749-3p, hsa-miR-4800-5p, hsa-miR-338-3p, hsa-miR-2861, hsa-miR-27a-5p, hsa-miR-325, hsa-miR-6129, hsa-miR-6501-3p, hsa-miR-3123, hsa-miR-1468-3p, hsa-miR-1233-5p, hsa-miR-7108-3p, hsa-miR-7110-5p, hsa-miR-3663-5p, hsa-miR-3133, hsa-miR-3619-3p, hsa-miR-6747-5p, hsa-miR-132-3p, hsa-miR-543, hsa-miR-210-3p, hsa-miR-32-5p, hsa-miR-4709-3p,
hsa-miR-139-3p, hsa-miR-580-3p, hsa-miR-7114-5p, hsa-miR-6735-5p, hsa-miR-372-5p, hsa-miR-186-5p, hsa-miR-1-5p, hsa-miR-3941, hsa-miR-216b-5p, hsa-miR-6752-5p, hsa-miR-3150b-5p, hsa-miR-3129-3p, hsa-miR-875-5p, hsa-miR-3605-5p, hsa-miR-412-3p, hsa-miR-4279, hsa-miR-6843-3p, hsa-miR-192-5p, hsa-miR-6879-5p, hsa-let-7g-5p, hsa-miR-3160-5p, hsa-miR-34c-5p, hsa-miR-513a-3p, hsa-miR-4458, hsa-miR-3685,
hsa-miR-6837-5p, hsa-miR-3942-3p, hsa-miR-5003-5p, hsa-miR-30a-5p, hsa-miR-874-5p, hsa-miR-3150a-5p, hsa-miR-4524a-3p, hsa-miR-498-5p, hsa-miR-378a-5p, hsa-miR-5580-3p, hsa-miR-3678-3p, hsa-miR-372-3p, hsa-miR-6829-5p, hsa-miR-7106-5p, hsa-let-7i-5p, hsa-miR-146b-5p, hsa-miR-4534, hsa-miR-340-5p, hsa-miR-3122, hsa-miR-4251, hsa-miR-6778-3p, hsa-miR-5091, hsa-miR-542-5p, hsa-miR-6513-5p, hsa-miR-30b-5p,
hsa-miR-764, hsa-miR-6848-3p, hsa-miR-4696, hsa-miR-6778-5p, hsa-miR-4738-3p, hsa-miR-135b-5p, hsa-miR-4435, hsa-miR-616-5p, hsa-miR-376c-3p, hsa-miR-15b-5p, hsa-miR-371a-5p, hsa-miR-548f-5p, hsa-miR-6770-5p, hsa-miR-3978, hsa-miR-4500, hsa-miR-765, hsa-miR-384, hsa-miR-6844, hsa-miR-133b, hsa-miR-20a-5p, hsa-miR-548aw, hsa-miR-5739, hsa-miR-887-5p, hsa-miR-6074, hsa-miR-6733-5p,
hsa-miR-8057, hsa-miR-6838-5p, hsa-miR-27a-3p, hsa-miR-6127, hsa-miR-21-5p, hsa-miR-7152-5p, hsa-miR-6808-5p, hsa-miR-6758-5p, hsa-miR-510-3p, hsa-miR-128-3p, hsa-miR-4736, hsa-miR-6893-5p, hsa-miR-363-5p, hsa-miR-520e-3p, hsa-miR-3606-3p, hsa-miR-6842-5p, hsa-miR-603, hsa-miR-4756-5p, hsa-miR-29b-1-5p, hsa-miR-4796-3p, hsa-miR-4739, hsa-miR-6720-5p, hsa-miR-7975, hsa-miR-505-5p, hsa-miR-203a-3p,
hsa-miR-5008-5p, hsa-miR-4498, hsa-miR-4770, hsa-miR-6131, hsa-miR-143-3p, hsa-miR-6840-3p, hsa-miR-5047, hsa-miR-371b-5p, hsa-miR-491-5p, hsa-miR-1301-3p, hsa-let-7f-5p, hsa-miR-574-3p, hsa-miR-922, hsa-miR-5011-5p, hsa-miR-4324, hsa-miR-1289, hsa-miR-6790-3p, hsa-miR-125b-5p, hsa-miR-122-5p, hsa-miR-762, hsa-miR-3065-5p, hsa-miR-98-5p, hsa-miR-136-5p, hsa-miR-5700, hsa-let-7d-5p,
hsa-miR-1290, hsa-miR-4533, hsa-miR-539-5p, hsa-miR-2278, hsa-miR-1247-3p, hsa-miR-3681-3p, hsa-miR-576-3p, hsa-miR-4468, hsa-miR-26b-5p, hsa-miR-329-3p, hsa-miR-520c-3p, hsa-miR-6793-3p, hsa-miR-204-5p, hsa-miR-4306, hsa-miR-137-3p, hsa-miR-1249-5p, hsa-miR-548c-3p, hsa-miR-6890-3p, hsa-miR-7852-3p, hsa-miR-34a-5p, hsa-miR-222-3p, hsa-miR-153-3p, hsa-miR-503-5p, hsa-miR-7112-5p, hsa-miR-6133,
hsa-miR-200a-3p, hsa-miR-1587, hsa-miR-6814-5p, hsa-miR-134-3p, hsa-miR-219b-3p, hsa-miR-628-3p, hsa-miR-135a-5p, hsa-miR-4502, hsa-miR-588, hsa-miR-202-3p, hsa-miR-1827, hsa-miR-361-5p, hsa-miR-7843-5p, hsa-miR-149-3p, hsa-miR-1976, hsa-miR-548ah-5p, hsa-miR-93-5p, hsa-miR-33a-5p, hsa-miR-200c-3p, hsa-miR-4768-3p, hsa-miR-454-5p, hsa-miR-33b-5p, hsa-miR-429, hsa-miR-3609, hsa-miR-3187-3p,
hsa-miR-300, hsa-miR-375-3p, hsa-miR-362-3p, hsa-miR-4722-5p, hsa-miR-6515-5p, hsa-miR-320a-3p, hsa-miR-24-3p, hsa-miR-4524a-5p, hsa-miR-665, hsa-miR-4648, hsa-miR-4483, hsa-miR-106b-5p, hsa-miR-4263, hsa-miR-374b-5p, hsa-miR-206, hsa-miR-221-5p, hsa-miR-4654, hsa-miR-526b-3p, hsa-miR-6742-3p, hsa-miR-876-5p, hsa-miR-4772-3p, hsa-miR-125a-5p, hsa-miR-520a-3p, hsa-miR-4432, hsa-miR-5583-5p,
hsa-miR-7847-3p, hsa-miR-516a-3p, hsa-miR-1281, hsa-miR-3913-5p, hsa-miR-4309, hsa-miR-8485, hsa-miR-4632-5p, hsa-miR-5571-3p, hsa-miR-133a-3p, hsa-miR-451b, hsa-miR-3662, hsa-miR-30a-3p, hsa-miR-4436b-3p, hsa-miR-1304-3p, hsa-miR-3675-3p, hsa-miR-7-2-3p, hsa-miR-103a-3p, hsa-miR-4769-5p, hsa-miR-6883-5p, hsa-miR-4708-5p, hsa-miR-4317, hsa-miR-205-5p, hsa-miR-20b-5p, hsa-miR-4639-5p, hsa-miR-6849-3p,
hsa-miR-1184, hsa-miR-29b-3p, hsa-miR-6847-5p, hsa-miR-214-3p, hsa-miR-335-5p, hsa-miR-497-5p, hsa-miR-766-5p, hsa-miR-154-5p, hsa-miR-940, hsa-miR-3150b-3p, hsa-miR-6894-5p, hsa-miR-8055, hsa-miR-6856-5p, hsa-miR-6077, hsa-miR-302b-3p, hsa-miR-4433b-3p, hsa-miR-146a-5p, hsa-miR-17-5p, hsa-miR-106a-5p, hsa-miR-4701-5p, hsa-miR-4775, hsa-miR-5192, hsa-miR-6825-5p, hsa-miR-6745, hsa-miR-7154-3p,
hsa-miR-6880-5p, hsa-miR-3120-5p, hsa-miR-1-3p, hsa-miR-548p, hsa-miR-185-5p, hsa-miR-4510, hsa-miR-4685-5p, hsa-miR-125a-3p, hsa-miR-6756-5p, hsa-miR-1253, hsa-miR-181a-5p, hsa-miR-1277-5p, hsa-miR-516b-3p, hsa-miR-411-5p, hsa-miR-15a-5p, hsa-miR-3198, hsa-miR-4644, hsa-miR-4258, hsa-miR-6846-3p, hsa-miR-5001-5p, hsa-miR-5196-5p, hsa-miR-520d-3p, hsa-miR-3175, hsa-miR-590-3p, hsa-let-7e-5p,
hsa-miR-145-5p, hsa-miR-4779, hsa-miR-3911, hsa-miR-218-5p, hsa-miR-520b-3p, hsa-miR-548aj-5p, hsa-miR-216a-3p, hsa-miR-4668-5p, hsa-miR-1185-5p, hsa-miR-2392, hsa-miR-30d-5p, hsa-miR-4747-5p, hsa-miR-3185, hsa-miR-3665, hsa-miR-4455, hsa-miR-4257, hsa-miR-1193, hsa-miR-19a-3p, hsa-miR-6766-5p, hsa-miR-4656, hsa-miR-215-5p, hsa-miR-151a-3p, hsa-miR-1270, hsa-miR-4524b-5p, hsa-miR-1294,
hsa-miR-6827-5p, hsa-miR-6771-3p, hsa-miR-7-1-3p, hsa-miR-6743-3p, hsa-miR-6797-5p, hsa-miR-505-3p, hsa-miR-4786-3p, hsa-miR-33b-3p, hsa-miR-5579-5p, hsa-miR-16-1-3p, hsa-miR-3153, hsa-miR-19b-3p, hsa-miR-3074-5p, hsa-miR-5699-5p, hsa-miR-4776-5p, hsa-miR-513c-3p, hsa-miR-301b-3p, hsa-miR-6753-5p, hsa-miR-552-5p, hsa-miR-302e, hsa-miR-23b-3p, hsa-miR-7-5p, hsa-miR-1321, hsa-miR-6804-5p, hsa-miR-7162-5p,
hsa-miR-4672, hsa-miR-654-3p, hsa-miR-548at-5p, hsa-miR-3620-5p, hsa-miR-27b-3p
